Organism: Homo sapiens
Source: Harmonizome dataset GO Biological Process Annotations 2015
Set type: biological process

Genes (33):
AFG3L2 ATOH7 BDNF CHD7 CHRNB2 CTSV DICER1 DRGX ERBB3 HES1 HES3 ILK ISL1 KCNJ10 MNX1 NAV2 NGFR NKX2-2 NRP1 NRP2 NRTN NTF3 NTRK1 PAX2 POU4F1
POU4F3 SALL1 SEMA3A SEMA3F SLC1A3 SLITRK6 TFAP2A TMEM126A

Gene list: nerve development
The process whose specific outcome is the progression of a nerve over time, from its formation to the mature structure. (Gene Ontology, GO_0021675)
Link: http://amigo.geneontology.org/amigo/term/GO:0021675
